GO term: kinetochore
Species: Bos taurus
Database: Gene Ontology annotations
Description: A multisubunit complex that is located at the centromeric region of DNA and provides an attachment point for the spindle microtubules.
Identifier: GO:0000776
Synonyms: condensed chromosome kinetochore; condensed nuclear chromosome kinetochore
Parent terms: is a intracellular membraneless organelle; is a supramolecular complex; part of condensed chromosome, centromeric region
Child terms with annotated genes: inner kinetochore (8); outer kinetochore (18); RZZ complex (3)
Aspect: cellular component
Evidence codes: IBA biological aspect of ancestor; IEA electronic annotation; ISS sequence or structural similarity

Genes annotated directly (10):
- AURKB (aurora kinase B): part of, IEA | is active in, ISS; IBA
- BUB3 (BUB3 mitotic checkpoint protein): is active in, IBA | located in, ISS; IEA
- CENPH (centromere protein H): is active in, IBA | located in, IEA; ISS
- FBXO28 (F-box protein 28): located in, ISS; IEA
- MAD1L1 (mitotic arrest deficient 1 like 1): colocalizes with, IEA | located in, IEA
- PLK1 (polo like kinase 1): is active in, IBA | located in, ISS; IEA
- SEH1L (SEH1 like nucleoporin): colocalizes with, ISS
- SPC25 (SPC25 component of NDC80 kinetochore complex): located in, ISS; IEA
- TEX14 (testis expressed 14, intercellular bridge forming factor): located in, IEA; ISS | is active in, IBA
- ZWINT (ZW10 interacting kinetochore protein): is active in, IBA | located in, IEA; ISS

Genes annotated directly: is active in, IBA (15):
A0A3Q1LMR9, A0A3Q1M588, AURKA, CENPA, CENPV, H3-3A, H3-3D, H3-4, H3-5, LOC613345, LOC780876, LOC781224, PLK5, SGO1, SGO2

Genes annotated directly: located in, IEA (46):
CENPE, CHMP4C, NDC80, CHMP3, RASSF2, NDE1, NSL1, CHMP1B, ZNF276, NUF2, CENPO, ZW10, XPO1, KIF18A, TP53BP1, REC8, BUB1, PSEN2, PAFAH1B1, MEIKIN, CHMP4A, SUGT1, SPC24, SPAG5, CENPT,
MIS12, KAT5, CHMP5, KAT8, CDC20, LRWD1, INCENP, CKAP5, CENPC, CHMP6, KAT2B, CDT1, DYNC1LI1, PPP1R12A, TPR, SS18L1, SIN3A, KNL1, HJURP, CENPI, WAPL

Genes annotated directly: colocalizes with, IEA (7):
NUP133, NUP98, NUP43, NUP37, KIF2C, NEK2, NUP107

Genes annotated directly: is active in, IBA | located in, ISS (4):
- ANAPC16 (anaphase promoting complex subunit 16)
- BIRC5 (baculoviral IAP repeat containing 5)
- GPATCH11 (G-patch domain containing 11)
- SKA3 (spindle and kinetochore associated complex subunit 3)

Genes annotated directly: is active in, IBA | located in, IEA (7):
BUB1B, KNSTRN, LOC101904477, MTBP, NDEL1, SPOUT1, TTK

Genes annotated directly: located in, ISS (5):
- DYNLL1 (dynein light chain LC8-type 1)
- HSF1 (heat shock transcription factor 1)
- MEAF6 (MYST/Esa1 associated factor 6)
- PRP4K (pre-mRNA processing factor kinase PRP4K)
- SMC1A (structural maintenance of chromosomes 1A)

Further genes annotated to more specific terms (14):
- KNTC1 (kinetochore associated 1)
- SKA2 (spindle and kinetochore associated complex subunit 2)
- CENPS (centromere protein S)
- CENPX (centromere protein X)
- LOC132343308 (spindle and kinetochore-associated protein 2-like)
- PMF1 (polyamine modulated factor 1)
- ORC2 (origin recognition complex subunit 2)
- SPDL1 (spindle apparatus coiled-coil protein 1)
- DSN1 (DSN1 component of MIS12 kinetochore complex)
- A0A3Q1MUD5
- ZWILCH (zwilch kinetochore protein)
- CENPL (centromere protein L)
- CENPP (centromere protein P)
- SKA1 (spindle and kinetochore associated complex subunit 1)
